Relations of Homo sapiens ABCB1 in MSigDB transcription factor motif sets, through Pathway Commons

ABCB1 has its expression controlled by ATP12A; FOXF2; FOXO4; STAT4; STAT5A.